Organism: Homo sapiens
Source: Enrichr library PFOCR Pathways 2023
Set type: genes read from a pathway figure of a published paper
Resource: https://pfocr.wikipathways.org/

Genes (19):
- ABCD4 (ATP binding cassette subfamily D member 4)
- BCKDHA (branched chain keto acid dehydrogenase E1 subunit alpha)
- BCKDHB (branched chain keto acid dehydrogenase E1 subunit beta)
- BCKDK (branched chain keto acid dehydrogenase kinase)
- CBL (Cbl proto-oncogene)
- CBS (cystathionine beta-synthase)
- CD320 (CD320 molecule)
- DBT (dihydrolipoamide branched chain transacylase E2)
- DLD (dihydrolipoamide dehydrogenase)
- MMAA (metabolism of cobalamin associated A)
- MMAB (metabolism of cobalamin associated B)
- MMADHC (metabolism of cobalamin associated D)
- MMUT (methylmalonyl-CoA mutase)
- MTHFR (methylenetetrahydrofolate reductase)
- MTR (5-methyltetrahydrofolate-homocysteine methyltransferase)
- MTRR (5-methyltetrahydrofolate-homocysteine methyltransferase reductase)
- PCCA (propionyl-CoA carboxylase subunit alpha)
- PCCB (propionyl-CoA carboxylase subunit beta)
- TCN2 (transcobalamin 2)

Gene set: PMC5884027 F1
Study: PMC5884027
